Dio, Adipose
Mus musculus, singleCellBase

Papers: KLF4 (Kruppel-Like Factor 4)-Dependent Perivascular Plasticity Contributes to Adipose Tissue inflammation
Tissue: Adipose

Markers, PMID 33054397 (6):
- Col4a4 (collagen, type IV, alpha 4)
- Wnt6 (WNT family member 6)
- Tcf21 (transcription factor 21)
- Tnnt1 (troponin T1, skeletal, slow)
- Inhba (inhibin beta-A)
- Pdgfra (platelet derived growth factor receptor, alpha polypeptide)
